Organism: Homo sapiens
Source: Orphanet rare diseases and associated genes

Associated genes (2):
- FOXL2 (forkhead box L2): disease-causing somatic mutation(s), PMID:19516027
- DICER1 (dicer 1, ribonuclease III): major susceptibility factor, PMID:24761742 PMID:21205968 PMID:21882293

Disease: Malignant granulosa cell tumor of the ovary
A rare malignant sex cord stromal tumor of ovary arising from the granulosa cells of the ovary, which occurs in peri and post menopausal women, and that presents with abnormal vaginal bleeding, abdominal pain and distension. The tumor is frequently unilateral, estrogen secreting, and has a slow natural history and a tendency to relapse long after the initial diagnosis.
Identifier: ORPHA:99915
Parent terms: is a Malignant sex cord stromal tumor of ovary; is a Pediatric gynecological cancer
